embryonic skeletal joint morphogenesis (GO:0060272)
Rattus norvegicus, miEAA, GO Annotations indirect mature

microRNAs (1):
rno-miR-30b-5p
